Therapeutic Target Database, clinical trial target

Drugs by highest clinical status
Phase 1: (+)-JQ1 (inhibitor)
Patented: PMID26924192-Compound-104 (inhibitor); PMID26924192-Compound-102 (inhibitor); PMID26924192-Compound-103 (inhibitor); PMID26924192-Compound-105 (inhibitor)
Investigative: XD14 (inhibitor)

Function: Required in late pachytene spermatocytes: plays a role in meiotic and post-meiotic cells by binding to acetylated histones at the promoter of specific meiotic and post-meiotic genes, facilitating their activation at the appropriate time. In the post-meiotic phase of spermatogenesis, binds to hyperacetylated histones and participates in their general removal from DNA. Also recognizes and binds a subset of butyrylated histones: able to bind histone H4 butyrylated at 'Lys-8' (H4K8ac), while it is not able to bind H4 butyrylated at 'Lys-5' (H4K5ac). Also acts as a component of the splicing machinery in pachytene spermatocytes and round spermatids and participates in 3'-UTR truncation of specific mRNAs in post-meiotic spermatids. Required for chromocenter organization, a structure comprised of peri-centromeric heterochromatin. Testis-specific chromatin protein that specifically binds histone H4 acetylated at 'Lys-5' and 'Lys-8' (H4K5ac and H4K8ac, respectively) and plays a key role in spermatogenesis.
Class: Bromodomain
Synonyms: Cancer/testis antigen 9; CT9
Gene: BRDT
Target: Bromodomain testis-specific protein (BRDT)
